Organism: Homo sapiens
Source: Blood transcription modules (Li and others, 2014)

Genes (18):
- ACSL5 (acyl-CoA synthetase long chain family member 5)
- ATP11C (ATPase phospholipid transporting 11C (ATP11C blood group))
- ATP2C2 (ATPase secretory pathway Ca2+ transporting 2)
- ATP8A1 (ATPase phospholipid transporting 8A1)
- AXIN2 (axin 2)
- CFTR (CF transmembrane conductance regulator)
- CUL5 (cullin 5)
- HEPH (hephaestin)
- KCNK5 (potassium two pore domain channel subfamily K member 5)
- KCNQ1 (potassium voltage-gated channel subfamily Q member 1)
- MDFIC (MyoD family inhibitor domain containing)
- NUP54 (nucleoporin 54)
- SIRT1 (sirtuin 1)
- SLC12A2 (solute carrier family 12 member 2)
- SLC19A2 (solute carrier family 19 member 2)
- SLC26A3 (solute carrier family 26 member 3)
- SLC35A3 (solute carrier family 35 member A3)
- SPNS3 (SPNS lysolipid transporter 3, sphingosine-1-phosphate (putative))

Module: transmembrane transport (II) (M191)
